GO term: negative regulation of cellular senescence
Species: Drosophila melanogaster
Database: Gene Ontology annotations
Description: Any process that stops, prevents or reduces the frequency, rate or extent of cellular senescence.
Identifier: GO:2000773
Parent terms: is a negative regulation of cellular process; is a regulation of cellular senescence
Regulates: negatively regulates cellular senescence
Aspect: biological process
Evidence codes: IMP mutant phenotype

Genes annotated directly (3):
- mir-79 (mir-79 stem loop): involved in, IMP PMID:34074704
- mir-9c (mir-9c stem loop): involved in, IMP PMID:34074704
- mir-ban (bantam): involved in, IMP PMID:34074704
